# deoxyguanosine kinase activity (GO:0004138)

Organism: Mus musculus
Source: miEAA, GO Annotations indirect mature

microRNAs (2):
- mmu-miR-338-5p
- mmu-miR-3065-5p
